Compound: VRK1/CK1-IN-1
Species: Homo sapiens
Database: Probes & Drugs

Targets (6):
- CSNK1D (casein kinase 1 delta): biochemical pActivity 8.08
- CSNK1E (casein kinase 1 epsilon): biochemical pActivity 8.12
- ROCK2 (Rho associated coiled-coil containing protein kinase 2): biochemical pActivity 6.07
- RPS6KA3 (ribosomal protein S6 kinase A3): biochemical pActivity 5.85
- RPS6KA6 (ribosomal protein S6 kinase A6): biochemical pActivity 5.89
- VRK1 (VRK serine/threonine kinase 1): cellular pActivity 7.42
